FBXO6 (Homo sapiens): relations recorded in curated interaction databases

FBXO6 interacts with A2M (BioGRID) [PMID 22268729]; AASDHPPT (BioGRID) [PMID 22268729]; ABCA2 (BioGRID) [PMID 32409323, 33961781]; ABCD1 (BioGRID) [PMID 32409323]; ABCD3 (BioGRID) [PMID 32409323]; ABCE1 (BioGRID) [PMID 22268729]; ABCF2 (BioGRID) [PMID 22268729]; ABCF3 (BioGRID) [PMID 22268729]; ACACA (BioGRID) [PMID 22268729]; ACAT1 (BioGRID) [PMID 22268729]; ACOT9 (BioGRID) [PMID 22268729]; ACP2 (BioGRID) [PMID 22268729, 33961781]; ACTG1 (BioGRID) [PMID 22268729]; ACTL6A (BioGRID) [PMID 22268729]; ADAM10 (BioGRID) [PMID 22268729]; ADAM15 (BioGRID) [PMID 22268729, 32409323]; ADAM17 (BioGRID) [PMID 22268729, 32409323]; ADAMTS7 (BioGRID) [PMID 33961781]; ADAMTSL4 (BioGRID) [PMID 22268729]; ADAR (BioGRID) [PMID 22268729]; ADGRF1 (BioGRID) [PMID 32409323]; ADGRG1 (BioGRID) [PMID 33961781]; ADGRG6 (BioGRID) [PMID 22268729]; AFG3L2 (BioGRID) [PMID 22268729]; AGA (IntAct/BioGRID) [PMID 22268729, 26186194, 28514442, 33961781].
FBXO6 interacts with AGK (BioGRID) [PMID 22268729]; AGRN (BioGRID) [PMID 32409323]; AHCY (BioGRID) [PMID 22268729]; AHSA1 (BioGRID) [PMID 22268729]; AIFM1 (BioGRID) [PMID 22268729]; ALB (BioGRID) [PMID 32409323]; ALDH1B1 (BioGRID) [PMID 22268729]; ALG1 (BioGRID) [PMID 22268729]; ALPL (BioGRID) [PMID 22268729]; ALPP (BioGRID) [PMID 22268729]; ALYREF (BioGRID) [PMID 22268729]; AMOT (BioGRID) [PMID 22268729]; ANKRD28 (BioGRID) [PMID 22268729]; APMAP (BioGRID) [PMID 22268729]; ARAF (BioGRID) [PMID 22268729]; ARF1 (BioGRID) [PMID 22268729]; ARF4 (BioGRID) [PMID 22268729]; ARHGEF2 (BioGRID) [PMID 22268729]; ARIH1 (BioGRID) [PMID 22268729, 27565346]; ARSK (BioGRID) [PMID 32409323, 33961781]; ASAH1 (BioGRID) [PMID 22268729, 32409323]; ASGR1 (BioGRID) [PMID 23233672]; ASGR2 (BioGRID) [PMID 21062743]; ASS1 (BioGRID) [PMID 22268729]; ATAD3A (BioGRID) [PMID 22268729].
FBXO6 interacts with ATAD3B (BioGRID) [PMID 22268729]; ATF6 (BioGRID) [PMID 22268729, 32409323]; ATP1A1 (BioGRID) [PMID 22268729]; ATP5F1A (BioGRID) [PMID 22268729]; ATP5F1B (BioGRID) [PMID 22268729]; ATP5F1C (BioGRID) [PMID 22268729]; ATP6AP1 (BioGRID) [PMID 22268729]; ATP6V1A (BioGRID) [PMID 22268729]; ATRN (BioGRID) [PMID 22268729]; AUP1 (BioGRID) [PMID 22268729]; B3GALNT1 (BioGRID) [PMID 32409323]; B3GALNT2 (BioGRID) [PMID 22268729, 32409323]; B3GNT3 (BioGRID) [PMID 32409323]; B4GALT3 (BioGRID) [PMID 22268729]; B4GAT1 (BioGRID) [PMID 22268729]; BCHE (BioGRID) [PMID 32409323]; BMP3 (BioGRID) [PMID 32409323]; BSG (BioGRID) [PMID 22268729, 35043518]; BTD (BioGRID) [PMID 26186194]; BUB1B (BioGRID) [PMID 30526252]; C1QBP (BioGRID) [PMID 22268729]; C1RL (BioGRID) [PMID 22268729]; C6orf89 (BioGRID) [PMID 22268729]; CACHD1 (BioGRID) [PMID 22268729]; CAD (BioGRID) [PMID 22268729].
FBXO6 interacts with CALU (BioGRID) [PMID 22268729]; CANX (BioGRID) [PMID 22268729]; CAPRIN1 (BioGRID) [PMID 22268729]; CAPZA1 (BioGRID) [PMID 22268729]; CAPZB (BioGRID) [PMID 22268729]; CCT2 (BioGRID) [PMID 22268729]; CCT3 (BioGRID) [PMID 22268729]; CCT4 (BioGRID) [PMID 22268729]; CCT5 (BioGRID) [PMID 22268729]; CCT6A (BioGRID) [PMID 22268729]; CCT7 (BioGRID) [PMID 22268729]; CCT8 (BioGRID) [PMID 22268729]; CD109 (BioGRID) [PMID 32409323]; CDC37 (BioGRID) [PMID 22268729]; CDC45 (BioGRID) [PMID 22268729]; CDCP1 (BioGRID) [PMID 32409323]; CDH2 (BioGRID) [PMID 32409323]; CDK1 (BioGRID) [PMID 22268729]; CELSR2 (BioGRID) [PMID 33961781]; CEMIP2 (BioGRID) [PMID 22268729]; CERCAM (BioGRID) [PMID 22268729, 32409323]; CHEK1 (BioGRID) [PMID 28180282]; CHPF (BioGRID) [PMID 22268729, 32409323]; CHPF2 (BioGRID) [PMID 22268729, 32409323]; CHST10 (BioGRID) [PMID 22268729].
FBXO6 interacts with CHST4 (BioGRID) [PMID 22268729]; CHST7 (BioGRID) [PMID 32409323]; CILP2 (BioGRID) [PMID 22268729]; CKAP5 (BioGRID) [PMID 22268729]; CLEC2B (BioGRID) [PMID 32409323]; CLIC1 (BioGRID) [PMID 22268729]; CLN5 (IntAct/BioGRID) [PMID 23464991, 26186194, 28514442]; CLNS1A (BioGRID) [PMID 22268729]; CLPX (BioGRID) [PMID 22268729]; CLTC (BioGRID) [PMID 22268729]; CLU (IntAct/BioGRID) [PMID 22268729, 30833792, 32409323]; CMAS (BioGRID) [PMID 22268729]; CNNM3 (BioGRID) [PMID 22268729, 32409323]; CNTNAP1 (BioGRID) [PMID 22268729, 33961781]; CNTNAP3B (BioGRID) [PMID 32409323]; COCH (BioGRID) [PMID 22268729]; COL12A1 (BioGRID) [PMID 33961781]; COL18A1 (BioGRID) [PMID 22268729]; COL4A2 (BioGRID) [PMID 22268729]; COL6A1 (BioGRID) [PMID 22268729, 32409323]; COLGALT1 (IntAct/BioGRID) [PMID 22268729, 30833792, 32409323]; COLGALT2 (BioGRID) [PMID 22268729]; COMT (BioGRID) [PMID 22268729]; COPA (BioGRID) [PMID 22268729]; COPB1 (BioGRID) [PMID 22268729].
FBXO6 interacts with COPB2 (BioGRID) [PMID 22268729]; COPG2 (BioGRID) [PMID 22268729]; COPS2 (IntAct/BioGRID) [PMID 22268729, 26186194, 30833792]; COPS3 (IntAct/BioGRID) [PMID 22268729, 30833792]; COPS4 (BioGRID) [PMID 22268729]; COPS5 (BioGRID) [PMID 22268729]; COPS6 (BioGRID) [PMID 22268729, 26186194]; COPS7A (BioGRID) [PMID 22268729]; COPS7B (BioGRID) [PMID 22268729, 33961781]; COPS8 (BioGRID) [PMID 22268729]; CPD (BioGRID) [PMID 22268729]; CPS1 (BioGRID) [PMID 22268729]; CPT1A (BioGRID) [PMID 22268729]; CPVL (BioGRID) [PMID 22268729]; CREG1 (BioGRID) [PMID 22268729]; CRTAP (BioGRID) [PMID 22268729, 32409323]; CRYAB (BioGRID) [PMID 32409323]; CSE1L (BioGRID) [PMID 22268729]; CSPG4 (BioGRID) [PMID 33961781]; CTBS (BioGRID) [PMID 33961781]; CTPS1 (BioGRID) [PMID 22268729]; CTSA (IntAct/BioGRID) [PMID 22268729, 30833792, 32409323]; CTSB (BioGRID) [PMID 22268729]; CTSC (BioGRID) [PMID 22268729, 32409323]; CTSD (BioGRID) [PMID 22268729, 32409323].
FBXO6 interacts with CTSZ (BioGRID) [PMID 22268729]; CUL1 (IntAct/BioGRID) [PMID 17215248, 17494702, 18203720, 21640084, 22268729, 23108047 and 7 more]; CYC1 (BioGRID) [PMID 22268729]; DARS1 (BioGRID) [PMID 22268729]; DBN1 (BioGRID) [PMID 22268729]; DDOST (BioGRID) [PMID 22268729]; DDX17 (BioGRID) [PMID 22268729]; DDX18 (BioGRID) [PMID 22268729]; DDX21 (BioGRID) [PMID 22268729]; DDX39A (BioGRID) [PMID 22268729]; DDX3X (BioGRID) [PMID 22268729]; DDX3Y (BioGRID) [PMID 22268729]; DDX5 (BioGRID) [PMID 22268729]; DDX6 (BioGRID) [PMID 22268729]; DHX15 (BioGRID) [PMID 22268729]; DHX9 (BioGRID) [PMID 22268729]; DNAJA1 (BioGRID) [PMID 22268729]; DNAJA2 (BioGRID) [PMID 22268729]; DNAJB11 (BioGRID) [PMID 22268729]; DNAJC10 (BioGRID) [PMID 32409323]; DNAJC11 (BioGRID) [PMID 22268729]; DNASE2 (BioGRID) [PMID 22268729]; DNM2 (BioGRID) [PMID 22268729]; DPM1 (BioGRID) [PMID 22268729]; DPP7 (BioGRID) [PMID 22268729].
FBXO6 interacts with DSC3 (BioGRID) [PMID 32409323]; DSG1 (BioGRID) [PMID 32409323]; ECE1 (BioGRID) [PMID 22268729, 32409323]; ECEL1 (BioGRID) [PMID 22268729]; EDEM1 (BioGRID) [PMID 32409323]; EDEM3 (BioGRID) [PMID 22268729, 32409323]; EEF1A1 (BioGRID) [PMID 22268729]; EEF1B2 (BioGRID) [PMID 22268729]; EEF1D (BioGRID) [PMID 22268729]; EEF1G (BioGRID) [PMID 22268729]; EFHD2 (BioGRID) [PMID 22268729]; EGFR (BioGRID) [PMID 22268729, 23956138]; EIF2B3 (BioGRID) [PMID 22268729]; EIF3A (BioGRID) [PMID 22268729]; EIF3B (BioGRID) [PMID 22268729]; EIF3E (BioGRID) [PMID 22268729]; EIF3F (BioGRID) [PMID 22268729]; EIF4A1 (BioGRID) [PMID 22268729]; EIF4A3 (BioGRID) [PMID 22268729]; EIF4B (BioGRID) [PMID 22268729]; EMC1 (BioGRID) [PMID 22268729, 32409323]; EMC10 (BioGRID) [PMID 33961781]; EMC2 (BioGRID) [PMID 22268729, 33961781]; EMC3 (BioGRID) [PMID 22268729]; EMC7 (BioGRID) [PMID 22268729, 26186194, 33961781].
FBXO6 interacts with EMC8 (BioGRID) [PMID 33961781]; EMD (BioGRID) [PMID 22268729]; EMILIN2 (BioGRID) [PMID 22268729]; ENO1 (BioGRID) [PMID 22268729]; ENPP1 (BioGRID) [PMID 32409323]; ENPP3 (BioGRID) [PMID 22268729]; ENTPD2 (BioGRID) [PMID 32409323]; ENTPD5 (IntAct/BioGRID) [PMID 26186194, 28514442, 33961781]; EPB41L3 (BioGRID) [PMID 22268729]; EPDR1 (BioGRID) [PMID 32409323, 33961781]; EPRS1 (BioGRID) [PMID 22268729]; ERAP1 (BioGRID) [PMID 32409323]; ERAP2 (BioGRID) [PMID 32409323]; ERGIC3 (BioGRID) [PMID 32409323]; ERLEC1 (BioGRID) [PMID 22268729, 32409323]; ERLIN1 (BioGRID) [PMID 22268729, 32409323]; ERLIN2 (BioGRID) [PMID 22268729, 32409323]; ERO1A (IntAct/BioGRID) [PMID 22268729, 30833792]; ERO1B (IntAct/BioGRID) [PMID 22268729, 26186194, 28514442, 33961781]; ERVMER34-1 (BioGRID) [PMID 33961781]; EZR (BioGRID) [PMID 22268729]; FAF2 (BioGRID) [PMID 22268729]; FAM13A (BioGRID) [PMID 22268729]; FAM168A (IntAct/BioGRID) [PMID 26186194, 28514442, 33961781]; FAM234A (BioGRID) [PMID 22268729, 32409323].
FBXO6 interacts with FARSA (BioGRID) [PMID 22268729]; FASN (BioGRID) [PMID 22268729]; FASTKD5 (BioGRID) [PMID 22268729]; FBLN1 (BioGRID) [PMID 33961781]; FBN2 (BioGRID) [PMID 22268729]; FBXW2 (BioGRID) [PMID 22268729]; FDFT1 (BioGRID) [PMID 22268729]; FECH (BioGRID) [PMID 22268729]; FGFR3 (BioGRID) [PMID 33961781]; FGFR4 (BioGRID) [PMID 33961781]; FKBP10 (BioGRID) [PMID 32409323]; FLG2 (BioGRID) [PMID 22268729]; FOXRED2 (BioGRID) [PMID 22268729]; FRAS1 (BioGRID) [PMID 32409323]; FSTL1 (IntAct/BioGRID) [PMID 28514442]; FUCA2 (BioGRID) [PMID 22268729, 32409323]; G3BP1 (BioGRID) [PMID 22268729]; GAA (BioGRID) [PMID 22268729]; GALK1 (BioGRID) [PMID 22268729]; GALNT6 (BioGRID) [PMID 32409323]; GANAB (BioGRID) [PMID 22268729]; GAPDH (BioGRID) [PMID 22268729]; GARS1 (BioGRID) [PMID 22268729]; GART (BioGRID) [PMID 22268729]; GBA1 (BioGRID) [PMID 22268729].
FBXO6 interacts with GCAT (BioGRID) [PMID 22268729]; GCDH (BioGRID) [PMID 22268729]; GCN1 (BioGRID) [PMID 22268729]; GEMIN5 (BioGRID) [PMID 22268729]; GGCX (BioGRID) [PMID 22268729, 33961781]; GGH (BioGRID) [PMID 22268729]; GLA (BioGRID) [PMID 22268729, 32409323]; GLB1 (BioGRID) [PMID 22268729, 32409323]; GMPS (BioGRID) [PMID 22268729]; GNB4 (BioGRID) [PMID 22268729]; GNS (IntAct/BioGRID) [PMID 22268729, 30833792]; GPS1 (BioGRID) [PMID 22268729]; GRN (IntAct/BioGRID) [PMID 22268729, 26186194, 28514442, 32409323, 33961781]; GTF2I (BioGRID) [PMID 22268729]; GUSB (IntAct/BioGRID) [PMID 22268729, 30833792]; H1-3 (BioGRID) [PMID 22268729]; H4C1 (BioGRID) [PMID 22268729]; H4C11 (BioGRID) [PMID 22268729]; H4C12 (BioGRID) [PMID 22268729]; H4C13 (BioGRID) [PMID 22268729]; H4C14 (BioGRID) [PMID 22268729]; H4C15 (BioGRID) [PMID 22268729]; H4C16 (BioGRID) [PMID 22268729]; H4C2 (BioGRID) [PMID 22268729]; H4C3 (BioGRID) [PMID 22268729].
FBXO6 interacts with H4C4 (BioGRID) [PMID 22268729]; H4C5 (BioGRID) [PMID 22268729]; H4C6 (BioGRID) [PMID 22268729]; H4C8 (BioGRID) [PMID 22268729]; H4C9 (BioGRID) [PMID 22268729]; H6PD (IntAct/BioGRID) [PMID 22268729, 26186194, 28514442, 32409323, 33961781]; HADHB (BioGRID) [PMID 22268729]; HAPLN1 (BioGRID) [PMID 32409323]; HEPH (BioGRID) [PMID 22268729]; HEXA (BioGRID) [PMID 22268729]; HEXB (BioGRID) [PMID 22268729]; HK2 (BioGRID) [PMID 22268729]; HLA-C (BioGRID) [PMID 22268729]; HNRNPA1 (BioGRID) [PMID 22268729]; HNRNPA2B1 (BioGRID) [PMID 22268729]; HNRNPC (BioGRID) [PMID 22268729]; HNRNPDL (BioGRID) [PMID 22268729]; HNRNPF (BioGRID) [PMID 22268729]; HNRNPH1 (BioGRID) [PMID 22268729]; HNRNPH2 (BioGRID) [PMID 22268729]; HNRNPK (BioGRID) [PMID 22268729]; HNRNPL (BioGRID) [PMID 22268729]; HNRNPM (BioGRID) [PMID 22268729]; HNRNPR (BioGRID) [PMID 22268729]; HRNR (BioGRID) [PMID 22268729].
FBXO6 interacts with HSD17B11 (BioGRID) [PMID 22268729]; HSDL2 (BioGRID) [PMID 22268729]; HSP90AA1 (BioGRID) [PMID 22268729, 22939624, 35043518]; HSP90AB1 (IntAct/BioGRID) [PMID 22268729, 22939624, 35043518]; HSP90B1 (BioGRID) [PMID 22268729, 32409323]; HSPA13 (IntAct/BioGRID) [PMID 26186194, 28514442, 33961781]; HSPA1A (BioGRID) [PMID 22268729]; HSPA1B (BioGRID) [PMID 22268729]; HSPA5 (BioGRID) [PMID 22268729]; HSPA7 (BioGRID) [PMID 22268729]; HSPA8 (BioGRID) [PMID 22268729]; HSPA9 (BioGRID) [PMID 22268729]; HSPD1 (BioGRID) [PMID 22268729]; HSPG2 (BioGRID) [PMID 22268729, 32409323, 33961781]; HSPH1 (BioGRID) [PMID 22268729]; HUWE1 (BioGRID) [PMID 22268729]; HYOU1 (IntAct/BioGRID) [PMID 22268729, 30833792, 32409323]; IARS1 (BioGRID) [PMID 22268729]; ICAM1 (BioGRID) [PMID 32409323]; ICAM4 (BioGRID) [PMID 22268729]; ICAM5 (BioGRID) [PMID 22268729, 33961781]; IDUA (BioGRID) [PMID 32409323, 33961781]; IGF1R (BioGRID) [PMID 22268729]; IGF2BP1 (BioGRID) [PMID 22268729]; IGF2BP3 (BioGRID) [PMID 22268729].
FBXO6 interacts with IGF2R (BioGRID) [PMID 22268729, 32409323]; IGSF3 (BioGRID) [PMID 22268729, 33961781]; IGSF8 (BioGRID) [PMID 22268729]; IKBIP (BioGRID) [PMID 22268729]; ILF2 (BioGRID) [PMID 22268729]; ILF3 (BioGRID) [PMID 22268729]; ILK (BioGRID) [PMID 22268729]; IMMT (BioGRID) [PMID 22268729]; IMPDH2 (BioGRID) [PMID 22268729]; IPO11 (BioGRID) [PMID 22268729]; IPO5 (BioGRID) [PMID 22268729]; IPO7 (BioGRID) [PMID 22268729]; IRF3 (BioGRID) [PMID 31308089]; ITFG1 (BioGRID) [PMID 22268729, 32409323]; ITGA2B (BioGRID) [PMID 22268729]; ITGA3 (BioGRID) [PMID 22268729, 32409323]; ITGA5 (BioGRID) [PMID 22268729, 32409323]; ITGA6 (BioGRID) [PMID 32409323]; ITGAV (BioGRID) [PMID 22268729, 32409323]; ITGB1 (IntAct/BioGRID) [PMID 22268729, 30833792, 32409323]; ITGB5 (BioGRID) [PMID 32409323]; ITPRIP (BioGRID) [PMID 22268729]; IVNS1ABP (BioGRID) [PMID 22268729]; JMJD8 (IntAct/BioGRID) [PMID 26186194, 28514442, 33961781]; KARS1 (BioGRID) [PMID 22268729].
FBXO6 interacts with KIF11 (BioGRID) [PMID 22268729]; KPNB1 (BioGRID) [PMID 22268729]; KREMEN2 (BioGRID) [PMID 33961781]; KRT18 (BioGRID) [PMID 32409323]; KRT8 (BioGRID) [PMID 32409323]; L1CAM (BioGRID) [PMID 22268729]; LAMA3 (BioGRID) [PMID 32409323]; LAMA5 (BioGRID) [PMID 22268729, 32409323]; LAMB1 (IntAct/BioGRID) [PMID 22268729, 30833792, 32409323, 33961781]; LAMB2 (BioGRID) [PMID 22268729, 32409323, 33961781]; LAMB3 (BioGRID) [PMID 32409323, 33961781]; LAMC1 (IntAct/BioGRID) [PMID 22268729, 30833792, 33961781]; LAMP1 (BioGRID) [PMID 22268729, 32409323]; LAMP2 (BioGRID) [PMID 32409323]; LAMP3 (BioGRID) [PMID 32409323]; LDHA (BioGRID) [PMID 22268729]; LDLR (BioGRID) [PMID 32409323]; LEPR (BioGRID) [PMID 22268729]; LGALS3 (IntAct/BioGRID) [PMID 30833792]; LGALS3BP (IntAct/BioGRID) [PMID 22268729, 30833792, 32409323]; LGMN (BioGRID) [PMID 22268729, 32409323, 33961781]; LIFR (BioGRID) [PMID 22268729]; LIPA (BioGRID) [PMID 33961781]; LMF2 (BioGRID) [PMID 22268729]; LMNA (BioGRID) [PMID 22268729].
FBXO6 interacts with LMNB1 (BioGRID) [PMID 22268729]; LNPEP (BioGRID) [PMID 22268729, 32409323]; LOXL2 (BioGRID) [PMID 32409323, 33961781]; LRFN4 (BioGRID) [PMID 22268729]; LRIG2 (BioGRID) [PMID 22268729, 32409323]; LRP1 (BioGRID) [PMID 22268729, 32409323]; LRP10 (BioGRID) [PMID 32409323]; LRPPRC (BioGRID) [PMID 22268729]; LRRC47 (BioGRID) [PMID 22268729]; LTBP1 (BioGRID) [PMID 22268729]; LTBP3 (BioGRID) [PMID 22268729]; LTBP4 (BioGRID) [PMID 22268729, 33961781]; M6PR (BioGRID) [PMID 22268729]; MAD2L1 (BioGRID) [PMID 30526252]; MAGT1 (BioGRID) [PMID 22268729]; MAN2A2 (BioGRID) [PMID 22268729]; MAN2B1 (IntAct/BioGRID) [PMID 22268729, 26186194, 28514442, 32409323, 33961781]; MAN2B2 (IntAct/BioGRID) [PMID 22268729, 26186194, 28514442, 33961781]; MANBA (BioGRID) [PMID 22268729, 32409323]; MAP2K7 (BioGRID) [PMID 22268729]; MARS1 (BioGRID) [PMID 22268729]; MAT2A (BioGRID) [PMID 22268729]; MCM3 (BioGRID) [PMID 22268729]; MCM5 (BioGRID) [PMID 22268729]; MCM7 (BioGRID) [PMID 22268729].
FBXO6 interacts with MEGF8 (BioGRID) [PMID 22268729]; MET (BioGRID) [PMID 22268729, 32409323]; MGAT3 (BioGRID) [PMID 22268729]; MGRN1 (BioGRID) [PMID 22268729]; MINPP1 (BioGRID) [PMID 26186194, 33961781]; MIR1181 (BioGRID) [PMID 22268729]; MIR1257 (BioGRID) [PMID 22268729]; MIR671 (BioGRID) [PMID 22268729]; MMP14 (BioGRID) [PMID 32409323]; MRC2 (BioGRID) [PMID 22268729]; MST1R (BioGRID) [PMID 32409323]; MTCH2 (BioGRID) [PMID 22268729]; MTHFD1 (BioGRID) [PMID 22268729]; MUC5B (BioGRID) [PMID 32409323]; MYO6 (BioGRID) [PMID 22268729]; MYORG (BioGRID) [PMID 22268729, 32409323]; NAAA (BioGRID) [PMID 22268729]; NAGA (BioGRID) [PMID 22268729]; NAGLU (IntAct/BioGRID) [PMID 22268729, 26186194, 28514442, 32409323, 33961781]; NAMPTP1 (BioGRID) [PMID 22268729]; NCLN (IntAct/BioGRID) [PMID 22268729, 30833792, 32409323, 33961781]; NCSTN (BioGRID) [PMID 22268729, 32409323]; NDST2 (BioGRID) [PMID 32409323]; NDUFA9 (BioGRID) [PMID 22268729]; NDUFS1 (BioGRID) [PMID 22268729].
FBXO6 interacts with NDUFS2 (BioGRID) [PMID 22268729]; NDUFS7 (BioGRID) [PMID 22268729]; NEDD8 (BioGRID) [PMID 22268729]; NEU1 (BioGRID) [PMID 22268729]; NGLY1 (BioGRID) [PMID 22268729]; NME1 (BioGRID) [PMID 22268729]; NOB1 (BioGRID) [PMID 22268729]; NOMO1 (IntAct/BioGRID) [PMID 22268729, 30833792, 33961781]; NOMO2 (BioGRID) [PMID 22268729]; NOMO3 (BioGRID) [PMID 22268729, 33961781]; NPC1 (BioGRID) [PMID 22268729, 32409323, 33961781]; NPEPPS (BioGRID) [PMID 22268729]; NPM1 (BioGRID) [PMID 22268729]; NPTN (BioGRID) [PMID 22268729, 32409323]; NRM (BioGRID) [PMID 22268729]; NRROS (BioGRID) [PMID 22268729]; NTRK3 (IntAct/BioGRID) [PMID 35384245]; NUDT9 (IntAct/BioGRID) [PMID 26186194, 28514442, 33961781]; NUP133 (BioGRID) [PMID 22268729]; NUP155 (BioGRID) [PMID 22268729]; NUP205 (BioGRID) [PMID 22268729]; NUP210 (IntAct/BioGRID) [PMID 22268729, 30833792, 32409323]; NUP214 (BioGRID) [PMID 22268729]; NUP85 (BioGRID) [PMID 22268729]; NUP93 (BioGRID) [PMID 22268729].
FBXO6 interacts with NUP98 (BioGRID) [PMID 22268729]; OAT (BioGRID) [PMID 22268729]; OLFM2 (BioGRID) [PMID 33961781]; ORC4 (BioGRID) [PMID 21988832]; OS9 (BioGRID) [PMID 22268729, 32409323]; P3H1 (BioGRID) [PMID 22268729, 32409323]; P4HA1 (BioGRID) [PMID 32409323]; P4HB (BioGRID) [PMID 22268729]; PABPC1 (BioGRID) [PMID 22268729]; PCBP1 (BioGRID) [PMID 22268729]; PCBP2 (BioGRID) [PMID 22268729]; PCNA (BioGRID) [PMID 22268729]; PCYOX1 (BioGRID) [PMID 32409323, 33961781]; PCYOX1L (BioGRID) [PMID 22268729, 32409323, 33961781]; PDHB (BioGRID) [PMID 22268729]; PDIA6 (BioGRID) [PMID 22268729]; PFKL (BioGRID) [PMID 22268729]; PFKM (BioGRID) [PMID 22268729]; PFKP (BioGRID) [PMID 22268729]; PHB1 (BioGRID) [PMID 22268729]; PHGDH (BioGRID) [PMID 22268729]; PIGK (BioGRID) [PMID 22268729]; PIGS (BioGRID) [PMID 22268729, 32409323]; PIGT (BioGRID) [PMID 32409323]; PKM (BioGRID) [PMID 22268729].
FBXO6 interacts with PLA2G15 (BioGRID) [PMID 22268729, 32409323]; PLAT (BioGRID) [PMID 32409323]; PLBD2 (BioGRID) [PMID 22268729]; PLD3 (BioGRID) [PMID 22268729, 32409323, 35007762]; PLK1 (BioGRID) [PMID 22268729]; PLOD1 (IntAct/BioGRID) [PMID 22268729, 30833792, 32409323]; PLOD2 (IntAct/BioGRID) [PMID 22268729, 30833792, 32409323]; PLOD3 (IntAct/BioGRID) [PMID 22268729, 30833792, 32409323]; PLXNA1 (BioGRID) [PMID 22268729, 33961781]; PLXNB2 (BioGRID) [PMID 22268729]; POFUT1 (IntAct/BioGRID) [PMID 22268729, 26186194, 28514442, 32409323, 33961781]; POGLUT1 (IntAct/BioGRID) [PMID 22268729, 26186194, 28514442, 33961781]; POGLUT3 (BioGRID) [PMID 22268729, 26186194, 32409323, 33961781]; POLR2B (BioGRID) [PMID 22268729]; POMGNT2 (BioGRID) [PMID 22268729, 32409323, 33961781]; POMT2 (BioGRID) [PMID 32409323]; PON2 (BioGRID) [PMID 22268729, 32409323]; PPA1 (BioGRID) [PMID 22268729]; PPIB (BioGRID) [PMID 22268729]; PPM1B (BioGRID) [PMID 22268729]; PPM1F (BioGRID) [PMID 22268729]; PPP1CC (BioGRID) [PMID 22268729]; PPP6C (BioGRID) [PMID 22268729]; PPT1 (BioGRID) [PMID 22268729]; PPT2 (IntAct/BioGRID) [PMID 22268729, 26186194, 28514442].
FBXO6 interacts with PRCP (IntAct/BioGRID) [PMID 22268729, 26186194, 28514442, 32409323, 33961781]; PRF1 (BioGRID) [PMID 22268729]; PRKDC (BioGRID) [PMID 22268729]; PRMT5 (BioGRID) [PMID 22268729]; PROS1 (BioGRID) [PMID 22268729]; PRPF8 (BioGRID) [PMID 22268729]; PRPS1 (BioGRID) [PMID 22268729]; PRSS21 (BioGRID) [PMID 22268729]; PSAP (BioGRID) [PMID 22268729, 32409323]; PSMA1 (BioGRID) [PMID 22268729]; PSMA3 (BioGRID) [PMID 22268729]; PSMA4 (BioGRID) [PMID 22268729]; PSMC1 (BioGRID) [PMID 22268729]; PSMC2 (BioGRID) [PMID 22268729]; PSMC3 (BioGRID) [PMID 22268729]; PSMC5 (BioGRID) [PMID 22268729]; PSMC6 (BioGRID) [PMID 22268729]; PSMD3 (BioGRID) [PMID 22268729]; PSMD4 (BioGRID) [PMID 22268729]; PSMD7 (BioGRID) [PMID 22268729]; PTBP1 (BioGRID) [PMID 22268729]; PTGFRN (BioGRID) [PMID 22268729, 26186194]; PTGS1 (BioGRID) [PMID 22268729]; PTPMT1 (BioGRID) [PMID 22268729]; PTPRC (BioGRID) [PMID 22268729].
FBXO6 interacts with PTPRJ (BioGRID) [PMID 22268729]; PTPRS (BioGRID) [PMID 22268729]; PTPRU (BioGRID) [PMID 33961781]; PUM1 (BioGRID) [PMID 22268729]; PVR (BioGRID) [PMID 32409323]; PXDN (IntAct/BioGRID) [PMID 22268729, 30833792, 32409323, 33961781]; QPCTL (BioGRID) [PMID 22268729]; QSOX1 (BioGRID) [PMID 32409323]; RAB27A (BioGRID) [PMID 22268729]; RAC2 (BioGRID) [PMID 22268729]; RACK1 (BioGRID) [PMID 22268729]; RAD50 (BioGRID) [PMID 22268729]; RARA (BioGRID) [PMID 22268729]; RARS1 (BioGRID) [PMID 22268729]; RBBP4 (BioGRID) [PMID 22268729]; RBM10 (BioGRID) [PMID 22268729]; RBMX (BioGRID) [PMID 22268729]; RBX1 (BioGRID) [PMID 18203720, 21640084, 33504946]; RFC3 (BioGRID) [PMID 22268729]; RFC5 (BioGRID) [PMID 22268729]; RHOG (BioGRID) [PMID 22268729]; RHOT2 (BioGRID) [PMID 22268729]; RIOK1 (BioGRID) [PMID 22268729, 29384474]; RNASET2 (BioGRID) [PMID 22268729, 33767133]; RPA1 (BioGRID) [PMID 22268729].
FBXO6 interacts with RPF2 (BioGRID) [PMID 22268729]; RPL18 (BioGRID) [PMID 22268729]; RPL23 (BioGRID) [PMID 22268729]; RPL28 (BioGRID) [PMID 22268729]; RPL32 (BioGRID) [PMID 22268729]; RPL4 (BioGRID) [PMID 22268729]; RPL5 (BioGRID) [PMID 22268729]; RPL6 (BioGRID) [PMID 22268729]; RPL7A (BioGRID) [PMID 22268729]; RPL8 (BioGRID) [PMID 22268729]; RPLP2 (BioGRID) [PMID 22268729]; RPN1 (BioGRID) [PMID 22268729, 32409323]; RPN2 (BioGRID) [PMID 22268729, 32409323]; RPS10 (BioGRID) [PMID 22268729]; RPS20 (BioGRID) [PMID 22268729]; RPS27A (BioGRID) [PMID 22268729]; RPS3 (BioGRID) [PMID 22268729]; RPS4X (BioGRID) [PMID 22268729]; RPS5 (BioGRID) [PMID 22268729]; RPS6 (BioGRID) [PMID 22268729]; RPS7 (BioGRID) [PMID 22268729]; RPS9 (BioGRID) [PMID 22268729]; RRM1 (BioGRID) [PMID 22268729]; RUVBL1 (BioGRID) [PMID 22268729]; RUVBL2 (BioGRID) [PMID 22268729].
FBXO6 interacts with SCAMP3 (BioGRID) [PMID 22268729]; SCARA5 (BioGRID) [PMID 32409323]; SCARB1 (BioGRID) [PMID 22268729, 32409323]; SCYL2 (BioGRID) [PMID 22268729]; SDF2L1 (BioGRID) [PMID 22268729]; SDHA (BioGRID) [PMID 22268729]; SEC11A (BioGRID) [PMID 22268729, 33961781]; SEL1L (BioGRID) [PMID 22268729, 32409323]; SEL1L3 (BioGRID) [PMID 22268729, 32409323]; SEMA4C (BioGRID) [PMID 22268729]; SERPINB1 (BioGRID) [PMID 22268729]; SERPINB5 (BioGRID) [PMID 32409323]; SERPINE2 (BioGRID) [PMID 32409323]; SERPINH1 (IntAct/BioGRID) [PMID 22268729, 30833792]; SF3B1 (BioGRID) [PMID 22268729]; SF3B2 (BioGRID) [PMID 22268729]; SF3B3 (BioGRID) [PMID 22268729]; SGSH (IntAct/BioGRID) [PMID 22268729, 26186194, 28514442, 32409323, 33961781]; SIAE (BioGRID) [PMID 22268729, 32409323]; SIL1 (BioGRID) [PMID 22268729]; SKP1 (BIND/IntAct/BioGRID/HPRD) [PMID 10531035, 17215248, 17494702, 18203720, 21640084, 22268729 and 8 more]; SLC1A5 (BioGRID) [PMID 32409323]; SLC25A1 (BioGRID) [PMID 22268729]; SLC25A10 (BioGRID) [PMID 22268729]; SLC25A11 (BioGRID) [PMID 22268729].
FBXO6 interacts with SLC25A12 (BioGRID) [PMID 22268729]; SLC25A13 (BioGRID) [PMID 22268729]; SLC25A21 (BioGRID) [PMID 22268729]; SLC25A22 (BioGRID) [PMID 22268729]; SLC25A24 (BioGRID) [PMID 22268729]; SLC25A3 (BioGRID) [PMID 22268729]; SLC25A5 (BioGRID) [PMID 22268729]; SLC25A6 (BioGRID) [PMID 22268729]; SLC3A2 (BioGRID) [PMID 32409323]; SMARCA4 (BioGRID) [PMID 22268729]; SMC1A (BioGRID) [PMID 22268729]; SMC2 (BioGRID) [PMID 22268729]; SMC3 (BioGRID) [PMID 22268729]; SMC4 (BioGRID) [PMID 22268729]; SMCHD1 (BioGRID) [PMID 22268729]; SNORA41 (BioGRID) [PMID 22268729]; SNRNP200 (BioGRID) [PMID 22268729]; SORL1 (BioGRID) [PMID 22268729, 32409323, 33961781]; SPCS2 (BioGRID) [PMID 33961781]; SPCS2P4 (BioGRID) [PMID 22268729]; SPCS3 (BioGRID) [PMID 22268729]; SPTBN1 (BioGRID) [PMID 22268729, 32409323]; SPTLC1 (BioGRID) [PMID 22268729]; SRPRB (BioGRID) [PMID 22268729]; SRSF1 (BioGRID) [PMID 22268729].
FBXO6 interacts with SSR1 (BioGRID) [PMID 22268729]; SSR4 (BioGRID) [PMID 22268729]; STK38 (BioGRID) [PMID 22268729]; STK38L (BioGRID) [PMID 22268729]; STOM (BioGRID) [PMID 22268729]; STOML2 (BioGRID) [PMID 22268729]; STRAP (BioGRID) [PMID 22268729]; STT3A (BioGRID) [PMID 22268729, 32409323]; STT3B (BioGRID) [PMID 22268729, 32409323]; SULF2 (BioGRID) [PMID 32409323]; SUN1 (BioGRID) [PMID 22268729]; SUSD1 (BioGRID) [PMID 22268729]; SYNCRIP (BioGRID) [PMID 22268729]; TAF4 (BioGRID) [PMID 22268729]; TARDBP (BioGRID) [PMID 22268729]; TCP1 (BioGRID) [PMID 22268729]; TCTN2 (BioGRID) [PMID 22268729]; TCTN3 (BioGRID) [PMID 22268729, 32409323]; TECR (BioGRID) [PMID 32409323]; TENM4 (BioGRID) [PMID 32409323]; TFB2M (BioGRID) [PMID 22268729]; TFR2 (BioGRID) [PMID 22268729]; TFRC (BioGRID) [PMID 22268729, 32409323]; TGFB1 (IntAct/BioGRID) [PMID 22268729, 30833792, 32409323]; TGFB2 (BioGRID) [PMID 32409323].
FBXO6 interacts with TGM2 (BioGRID) [PMID 22268729]; TIMM23 (BioGRID) [PMID 22268729]; TIMM50 (BioGRID) [PMID 22268729]; TIMP1 (BioGRID) [PMID 22268729, 32409323, 33961781]; TKT (BioGRID) [PMID 22268729]; TMCO1 (BioGRID) [PMID 22268729]; TMED10 (BioGRID) [PMID 22268729, 32409323]; TMEM126A (BioGRID) [PMID 32409323]; TMEM131 (BioGRID) [PMID 22268729, 32409323]; TMEM131L (BioGRID) [PMID 22268729]; TMEM201 (BioGRID) [PMID 22268729]; TMEM214 (BioGRID) [PMID 22268729]; TMEM231 (BioGRID) [PMID 22268729]; TMEM245 (BioGRID) [PMID 22268729]; TMPO (BioGRID) [PMID 22268729]; TMTC3 (BioGRID) [PMID 32409323]; TMX3 (BioGRID) [PMID 32409323]; TNC (BioGRID) [PMID 32409323]; TOR1AIP2 (BioGRID) [PMID 22268729, 32409323]; TOR1B (IntAct/BioGRID) [PMID 22268729, 26186194, 28514442, 32409323, 33961781]; TPP1 (BioGRID) [PMID 22268729]; TRAP1 (BioGRID) [PMID 22268729]; TRHDE (BioGRID) [PMID 32409323]; TRIM21 (BioGRID) [PMID 22268729]; TRIM28 (BioGRID) [PMID 22268729].
FBXO6 interacts with TRIM50 (BioGRID) [PMID 22268729]; TRIP13 (BioGRID) [PMID 22268729]; TSR1 (BioGRID) [PMID 22268729]; TTC13 (BioGRID) [PMID 22268729]; TTC17 (BioGRID) [PMID 22268729]; TTC27 (BioGRID) [PMID 22268729]; TTC4 (BioGRID) [PMID 22268729]; TTI1 (BioGRID) [PMID 22268729]; TUBA1A (BioGRID) [PMID 22268729]; TUBA1B (BioGRID) [PMID 22268729]; TUBA1C (BioGRID) [PMID 22268729]; TUBB (BioGRID) [PMID 22268729]; TUBB2B (BioGRID) [PMID 22268729]; TUBB3 (BioGRID) [PMID 22268729, 32409323]; TUBB4A (BioGRID) [PMID 22268729]; TUBB6 (BioGRID) [PMID 22268729]; TUBG1 (BioGRID) [PMID 22268729]; TUBG2 (BioGRID) [PMID 22268729]; TUFM (BioGRID) [PMID 22268729]; TUSC3 (BioGRID) [PMID 22268729]; TUT1 (BioGRID) [PMID 22268729]; TXNDC11 (BioGRID) [PMID 22268729]; TXNDC15 (BioGRID) [PMID 22268729]; UBA52 (BioGRID) [PMID 22268729]; UBB (IntAct/BioGRID) [PMID 22268729, 26186194, 28514442, 33961781].
FBXO6 interacts with UBC (BioGRID) [PMID 22268729]; UCK2 (BioGRID) [PMID 22268729]; UGGT1 (BioGRID) [PMID 22268729]; UGGT2 (BioGRID) [PMID 22268729]; UGT8 (BioGRID) [PMID 22268729, 32409323, 33961781]; UQCRC2 (BioGRID) [PMID 22268729]; UXS1 (BioGRID) [PMID 33961781]; VAPA (BioGRID) [PMID 22268729]; VARS1 (BioGRID) [PMID 22268729]; VCP (BioGRID) [PMID 15723043]; VDAC2 (BioGRID) [PMID 22268729]; VDAC3 (BioGRID) [PMID 22268729]; VIM (BioGRID) [PMID 22268729]; VPS4A (BioGRID) [PMID 22268729]; VWDE (BioGRID) [PMID 22268729]; WASF2 (BioGRID) [PMID 22268729]; WDR77 (BioGRID) [PMID 22268729]; XPOT (BioGRID) [PMID 22268729]; YBX1 (BioGRID) [PMID 22268729]; YTHDF2 (BioGRID) [PMID 22268729]; YWHAE (BioGRID) [PMID 22268729]; YWHAG (BioGRID) [PMID 22268729]; YWHAQ (BioGRID) [PMID 22268729]; YWHAZ (BioGRID) [PMID 22268729].
FBXO6 is in a complex with CUL1 (IntAct/CORUM) [PMID 14681455, 15520277, 18203720, 27855403, 34445249]; RBX1 (IntAct/CORUM) [PMID 14681455, 15520277, 18203720, 27855403, 34445249]; SKP1 (IntAct/CORUM) [PMID 14681455, 15520277, 18203720, 27855403, 34445249].